Organism: Homo sapiens
Source: Probes & Drugs

Targets (6):
- BRAF (B-Raf proto-oncogene, serine/threonine kinase): inhibitor
- KDR (kinase insert domain receptor): inhibitor; cellular pActivity 7.01
- KIT (KIT proto-oncogene, receptor tyrosine kinase): inhibitor; biochemical pActivity 7.89; cellular pActivity 7.49; drug target
- PDGFRA (platelet derived growth factor receptor alpha): inhibitor; biochemical pActivity 4.44; cellular pActivity 7.4
- PDGFRB (platelet derived growth factor receptor beta): inhibitor; cellular pActivity 7.35
- TEK (TEK receptor tyrosine kinase): inhibitor

Compound: Ripretinib
